# PMC3470785-NIHMS377161-supplement-14.pdf-395-FOXS1 FOXS1

Organism: Homo sapiens
Source: Enrichr library Rummagene transcription factors
Set type: gene sets mined from supplementary tables of open-access papers
Resource: https://rummagene.com/

Genes (19):
- A1BG (alpha-1-B glycoprotein)
- ANO4 (anoctamin 4)
- DACT3 (dishevelled binding antagonist of beta catenin 3)
- DAZAP1 (DAZ associated protein 1)
- DNAI4 (dynein axonemal intermediate chain 4)
- GLT1D1 (glycosyltransferase 1 domain containing 1)
- MAVS (mitochondrial antiviral signaling protein)
- NCAM1 (neural cell adhesion molecule 1)
- PROSER2 (proline and serine rich 2)
- SLCO3A1 (solute carrier organic anion transporter family member 3A1)
- TBCD (tubulin folding cofactor D)
- TERF2 (telomeric repeat binding factor 2)
- TIGD3 (tigger transposable element derived 3)
- TIGD5 (tigger transposable element derived 5)
- USP48 (ubiquitin specific peptidase 48)
- VEPH1 (ventricular zone expressed PH domain containing 1)
- ZNF207 (zinc finger protein 207)
- ZNF438 (zinc finger protein 438)
- ZNF608 (zinc finger protein 608)

Study: PMC3470785
